Organism: Homo sapiens
Source: GTRD 20.06 (part 1 of 6)
Method: at least one ChIP-seq meta-cluster of the factor in the promoter, -1000 to +100 bp from the transcription start site

Bound genes (16453):
DDHD1, USF3, HLF, ZBED6, CORO1B, NCAPD2, AC133550.3, ZNF613, ARRDC2, LINC00515, TFAP2E, PSMC5, AC016586.1, ZNF569, NPR3, PCF11, DCAF5, PIGL, MIR5700, RAPH1, PRSS16, EPB41L1, DLK1, APAF1, ENSG00000267168,
STAG2, CCDC148, SAMD11, CDK5RAP1, ENSG00000269968, SNORA81, UBE4B, SNORD36B, STKLD1, SP3, TXNDC15, SDE2, ZNF800, TMED7, GOLPH3, HLCS-AS1, PSMC3IP, ENSG00000233203, MFSD6, FAM169BP, HGSNAT, CCDC3, LYPD5, CDC45, FANCD2,
ALDH18A1, FHIP2B, NUDT2, AC123595.2, FAM151B-DT, CTCF, ENSG00000279584, CHORDC1, ENSG00000272921, AP001267.1, MARS2, VRK2, ENSG00000283352, CWC22, AC024060.1, ENSG00000255439, SLC17A1, FSCN1, ENSG00000260430, PFKL, OXSR1, RPL36P6, IST1, SLC27A4, KDELR3,
LTB4R2, APPBP2, AC074050.2, SNORD83B, PLPP3, H3C1, LAMC1, ENSG00000279632, EFNA4, DDX56, AL031600.3, SARS2, MCM3, ATP5MG, HIVEP2, ZNF142, AC008574.1, BCO2, SYCP2L, ZXDC, DAB1, CGGBP1, LENG8-AS1, CFAP263, NCBP1,
SEC22A, TMEM14B, SNRNP25, DHX40, ENSG00000261487, TMEM244, BTC, TTLL3, YTHDF3, TVP23C, TPRA1, BRCA1, AC079447.1, RNU12, AC022382.1, TAF11, BIRC5, CLK2, METTL3, RNA5SP22, CCDC40, CRAMP1, TRIM7, MIR5692A2, SIK2,
ANKRD40, CSTF1, CWF19L2, AC115618.2, UBE2A, CXorf58, ZNF559-ZNF177, SNX4, CES2, LOC105375743, ZNF783, AGAP1, STIM2, PCDHB2, MIR5708, APEX2, RN7SL454P, ENSG00000272525, MICU1, UQCC4, ENSG00000280417, RNF214, RIOX2, VSTM4, VMAC,
FAM66B, CDH4, OPA3, ENSG00000164053, LOC124900473, SH2B1, SLC9A3-OT1, CASP9, RNA5SP478, RBFA, MED10, BLOC1S5-TXNDC5, C2CD2L, SLC25A12, AC104365.3, CD72, ENSG00000257512, TDRD3, AC008750.5, FYN, ZNF92, POLR3A, HSPA1B, MIR1289-1, DTHD1,
MUTYH, PUM2, RPAP3, IGF2BP2, CNOT12, FAM131B-AS2, ENSG00000260828, PKD1P6, SNAI2, F7, ATG13, ZNF708, DBNDD2, ENSG00000254854, PRORP, OTUD6B, RAB6A, GNE, LIN54, AC068473.5, RSPH1-DT, ANKRD18B, TLE2, ACTR1A, KCNH2,
GPR176, CRYZL2P-SEC16B, ENSG00000267519, CLIC2, PTER, ZNF324B, TXNRD1, EAF1, DAZAP1, SDHAP4, CPA2, GSTM3, BMP8B, CASS4, H2AZ1, GPCPD1, UBALD1, SAFB, GM2A, CENATAC, CARD10, PIGU, TP53TG1, API5, ALCAM,
CPLANE2, ZBTB16, C9orf78, RNA5SP283, ENSG00000233825, TLCD1, RRP7BP, PTRH2, HYCC2, R3HCC1, DHX15, IRAK1BP1, RNU6-951P, GAPDH, S100A12, BAMBI, MAP3K3, UBE2K, NT5C3B, AC093503.2, ESCO2, LOC102723834, TET3, UTP23, ANKRD1,
COG4, HNRNPA1, AIP, ENSG00000259319, AHSA1, NECTIN3, PPARGC1B, HAUS3, SUGT1P4-STRA6LP, DFFB, GULP1, GNA11, APPL2, ENSG00000267145, AP1M1, HGS, TMEM184A, BLTP1, SNX25, ENSG00000223546, RNFT1-DT, LINC00707, FBXW8, FLYWCH2, AC009812.1,
CEP120, OTULIN-DT, SCAT8, PPP1R3F, ENSG00000230185, CTSB, AC003101.2, LOC124900339, ENSG00000235151, RAP1B, RN7SL477P, SLITRK6, DTWD1, PDZD2, HPGD, SERHL, ENSG00000237298, P4HA3-AS1, TMEM106C, ENSG00000249846, MIR3143, PRECSIT, DMAC2, NSUN3, THAP9,
BAIAP2L1, PES1, ENPP1, GRAMD1C, CCDC62, TIMM9, RUVBL1, SFR1, DEPDC1B, POLR1C, GALK2, SLC35A5, ANAPC4, MRPS14, DCTN3, LINC01962, NDST1, NR2C2AP, SLC30A5, OSGEP, MAPK6, ENSG00000251583, KIF14, ZNF396, BHLHE40,
PTGER4, MIR4767, ENSG00000249956, LONRF1, RPL7, KIF17, GRK4, POR, CYP2U1, SLC2A9, VPS13B-DT, ENSG00000279840, NDUFA9, SNORD32A, AC040896.1, AL603840.1, EXOC3L1, ENSG00000272104, MVK, BLOC1S3, PRKAR1B-AS1, ANKRD20A5P, ATF7, ENSG00000272931, C16orf46,
OSBPL8, ZKSCAN4, CAST, LOC107986277, RASSF3-AS1, CSNK1E, SLC35F6, ZNF570, MAGOH, SLC12A2-DT, NIBAN2, EPB41L4B, ENSG00000270024, ZNF41, SKA3, NAA40, AKT1, TXNDC16, PCGF2, AC245140.2, SCRIB, SLC5A6, MAPK3, PDZK1IP1, MAPK13,
ENSG00000248275, SCMH1, PAK1IP1, S100A10, ENSG00000224358, ADAM11, SNORD30, ZMAT2, SNTB2, PCSK1N, RPSA, KLKP1, AL513218.1, LOC105375070, PARD6G-AS1, SUGP1, SRSF1, TERT, CIAO3, EPHB3, SCYL3, MEIG1, RBM5, KIAA1586, VAMP1,
NET1, OTX1, TANGO2, SLC7A5P1, UBL7, TESMIN, CASP10, ENSG00000168852, GINS3, PSMA3, MPRIP, ADAMTS15, STX18-AS1, NINJ1, FAHD2A, GRAP2, BCRP8, PREPL, DEDD2, CCNYL1, ESPL1, GGA1, DOT1L, CPSF1, ENSG00000253917,
SF3B1, SOX15, CDK9, LMX1B-DT, PORCN-DT, SRSF4, SCARNA17, IKZF1, TMEM238, KBTBD8, RSPH14, OSBPL11, SIRT1, RAD9B, PIGQ, TSPOAP1-AS1, ERMN, IGLV3-22, SCP2, RNF207, IMMP2L, LRRC23, AC136475.5, H2BC5, PIGO,
TUBB2B, ENSG00000247199, PCBP1, ENSG00000273249, LOC124906380, TOX2, ENSG00000280717, NEDD1, ZNF589, SCFD2, SLAIN2, SPMIP8, PROS1, BTF3, RC3H2, LOC100421400, ANKZF1, MED13L, AL391069.3, ALDH5A1, SLCO2B1, ENSG00000228327, PYCR1, FPGS, THAP3,
CASP2, SIRT4, RNF168, RILP, MT-TN, NUDT19, MYCBP, ENSG00000280132, MLPH, PNKP, OLMALINC, NDUFA13, ZBTB14, CDNF, PPP4R3B-DT, NRIP1, FRK, PLBD2, PIGS, RN7SL525P, AC003685.1, E2F6, RHBDL3, ZNF513, MED4,
ENSG00000223624, ANKRD13D, GSAP, NAGK, CENPBD1P, NME1-NME2, KLB, ALPK1, HMOX2, DOCK3, FOXO6-AS1, ENSG00000234685, ILDR1, TPK1, POLI, C8orf88, RNU1-108P, ANKRD6, SETD1A, SLC7A6OS, RN7SL38P, LEKR1, LOC102606466, NR4A2, MIR645,
CCDC71, ENSG00000263370, XYLB, EIF4G1, RAB30-DT, VSIR, KLC1, ENSG00000225078, ENSG00000225727, ENSG00000248537, ZFP41, NUP155, ATP1B3, RBM25, ENSG00000274420, AP001062.2, UTP18, AC022098.2, SALL4, EXTL2, PCGF6, CSRNP1, ENSG00000272192, ENSG00000278953, THSD4,
MLYCD, KPNA1, OLFML2A, ISCA2, AL356481.3, RIOX1, KIF4A, AC073842.1, ANKIB1, ENSG00000264545, GOLIM4, AQP7, PTGES2-DT, LZTR1, ENSG00000283580, ELOVL4, AC132872.1, GALNT7-DT, CLK3, LOC93429, ITGA9-AS1, MT-RNR2, EFCAB6-DT, DCAF16, KIAA0232,
LINC02026, CD2BP2, HSPB1, GCNT1, H2BC15, SNRPA, ENSG00000126861, IL6ST, RAET1G, AL442128.2, SPATS2, TSPAN17, UBLCP1, PATL2, RN7SL346P, SLC71A2, FSBP, RPL26P8, RBM15B, MTA3, ZSCAN2, RIPK4, ANKRD10, ENSG00000215154, LINC00862,
OLAH, MIR4479, ZNF830, UROD, LOC729732, RALGAPA1P1, MCOLN2, CHDH, DNAJB14, ACTN3, ANGEL1, PIM2, ISCA1, AC007637.1, ACOX3, MBD6, USP27X, ASH2L, ENSG00000278388, PHLDA1, ENSG00000249985, PSMF1, TSC1, PTGDS, LOC105370792,
ENSG00000267121, HSPA8, ENSG00000245059, TLK2, RAP1GDS1, Z82244.2, LOC105372435, DNAAF1, COA7, ENSG00000279329, PTP4A3, ZNF684, PRANCR, THUMPD3-AS1, PPCS, PDSS1, TMEM11, WBP1, CLSTN1, RINL, AC010451.2, RPS6KA2, ENSG00000283332, ICAM1, NCOA4,
PSENEN, RNVU1-2, ITPA, AC004156.1, ENSG00000259826, MACIR, CA13, NFIA, TELO2, MIS18BP1, CEP15, HSD17B4, AL359710.1, AGFG2, PPP1R13B-DT, SSR4P1, FAM221B, ENSG00000258999, LLGL2, CELF1, TBX20, MAMDC4, RAB7A, SPTLC1, CNDP2,
TENT4B, HJURP, MRPL28, GPR132, NDUFV1-DT, KAZN, FCRL2, COG3, ENSG00000228323, CCDC66, ZSCAN30, AL450992.1, ZC3H4, VAMP2, SH3TC1, C6orf89, CMTM8, ENSG00000267775, HOXB6, PMP22, MAP3K4, COQ5, SPOP, FRMD8, TSEN34,
DLG1-AS1, GMDS, HTT-AS, ACVR2B, CALB2, ENSG00000226435, AC078909.1, ENSG00000272556, LOC101929566, VMA12, N4BP3, ENSG00000203497, HLA-B, MINDY2-DT, RFX2, LOC102723324, CITED4, KRTCAP3, ENSG00000250644, ZNF287, ENSG00000249599, MPPE1, BBS2, SLAMF7, RPL7AP74,
AL512604.3, SHH, COP1, ENSG00000226036, SYNM, DEGS1, DNAJB12, MIR4727, LSM14B, NAT9, ACOXL, BNIP5, ALG3, AL662844.4, STK16, HYMAI, MRPS34, PAN3, DENND6B, MAGI2-AS2, MTERF2, HDAC10, TRDMT1, STAT1, ZC3H15,
ZNF443, MTRES1, FSTL3, LPIN1, PPP1R2, LINC00242, SAC3D1, CREB3L4, MVB12A, MICALL1, IFT46, ZNF558, MRTO4, PRIMPOL, GNA13, ENSG00000278876, ANG, ANXA5, KHK, PTS, CTNNBL1, BAIAP3, CD63, LINC00857, LINC02714,
NGRN, ATP6V0D1, SAE1, EHMT2, FBN2, ENSG00000265342, LINC01315, MAP2K3, PITRM1, GLI4, ENSG00000256030, TPST2, PLSCR1, MLH1, LYN, ENSG00000244932, KRT86, KIAA0319L, ITGB3BP, SLC12A9, ATRAID, MYOCD, COPA, ZNF865, ENSG00000258465,
CDKN2AIP, EXOC2, C3orf18, GALNT12, TTLL5, PKN2, HAVCR2, NFIB-AS1, INPP5A, UFD1, AC068790.3, EMC10, PHLDB2, PIP4K2A, ZFP28, POLG2, TAFA2, PTGER2, STT3A-AS1, ENSG00000272894, SMARCB1, HAP1, RNU6-853P, ENSG00000176124, CCDC30,
ZNRF1, FAM114A2, AC114489.1, PPP1R10, NRBF2, ENSG00000255121, ENSG00000240063, BCAP31, NAA50, LOC124906712, PDIA6, BECN1, KIFC2, RGS19, PNN-AS1, TCTA, STEAP2, NDUFS3, MSGN1, COPS2, POPDC1, PRPF6, SEC61B, HDGFL3, FZD4,
ENSG00000258711, ATF1, HADHA, MTA1-DT, ZNF511, OR10J2P, THEM6, NAA25, COMMD4, AC105137.2, ESYT3, PLA1A, ENSG00000214999, CRTC1, TIMM17B, CASC3, AC006504.7, GON4L, CTNNB1, ENSG00000235354, TAOK2, PDZD8, CSK, IARS1, ENSG00000277967,
TPD52L1, RNU11, FBXL14, KLHL5, AGPAT1, SMARCAD1-DT, ABCA2, AC092535.4, LINC01890, NHLRC3, FERMT2, AC022167.2, RGL3, AL022313.2, ARMC7, TFCP2, SNURF, MZT2B, MRPL32, CNOT2, FAM174C, ENSG00000225446, FTL, HSPA5-DT, RAD17,
PRDM1, ATP8B2, SNN, PIGW, DAB2, DHRS12, DNAI4, FUCA1, BRAT1, RHBDD1, CCDC33, BID, MFAP3, MKRN2, CIMIP6, SACK1A, PRXL2B, ENSG00000249412, ENSG00000272869, TMEM218, DHTKD1, RASA2, DIABLO, TRAPPC5, IGLV4-3,
RACGAP1, MRO, NKILA, TP53I3, ZDHHC21, ENSG00000235945, TCAIM, PLEKHJ1, ENSG00000125514, TTLL12, OSGEPL1-AS1, TAF13, THBS1, AMDHD2, ENSG00000203321, SLC45A4, RCN2, ZNF71, IGFBP3, RSPH1, TFIP11, ELOVL7, NCBP2, TMEM158, RNVU1-2A,
CALM3, ARAP1, TMEM242, SACS, LRRC51, LINC02098, SMAD6, PDS5B, GAK, IER2, FBXL17, INKA2-AS1, ABITRAM, ENSG00000238045, SLC9A7, LRRC63, SACK1G, DSTN, GTF3C6, CARS2, ENSG00000250222, SPAG1, ENSG00000236269, BCL7A, RHEB,
ENSG00000267278, AC024267.6, B3GNT5, ENSG00000235790, EEF1AKMT1, GPAM, CFAP54, ENSG00000258623, LRRC14, PHF2, PEX11B, ENSG00000270269, TMEM183A, RAD9A, ABCA10, CYP26B1, ADRA2C, ENSG00000269939, TMEM203, GRWD1, AKNAD1, ENSG00000262660, COL9A3, DGKZ, TMTC3,
RABEP1, MRPS11, NIP7, GABPB1, TMEM59, GID4, TMOD3, UBE2E2, AC097504.2, NOTCH2, DCTPP1, LLGL1, ANKRD34A, KANSL2, ZNF75A, YWHAE, AC013394.1, IDI2-AS1, DYRK1A, AC008403.3, GPRC5B, PIGF, MAML1, SGSM2, AC114271.1,
LINC00881, ARRDC1-AS1, ZNF391, NCK1-DT, VARS1, ENSG00000280987, MEX3A, ZNF267, FKRP, ENSG00000280778, EVC, ENSG00000272752, COL5A1, EMC9, ZNF544, CTBP1, DIAPH1-AS1, GARS1, GNRHR2, ENSG00000273184, DCUN1D2, PARP11, RAB15, RAB11FIP3, RUNX3,
STEAP1, CUL1, PPP1R18, SEC23A-AS1, CLIC4, DICER1-AS1, AC090589.2, CSNK2A1, SRRT, IGLJ5, AL138831.2, ZNF101, CES4A, ACTR1B, FAABTP, ENSG00000139323, KIF22, URGCP, CCDC97, ENSG00000227845, TCF20, ENSG00000255432, RNA5SP180, HCP5, CC2D2B,
A1BG, TBC1D24, ARHGEF18, CYRIB, LOC124901619, SLC25A35, RSL1D1, CATSPERE, B4GALT6, CLMB, ATIC, DSCAML1, LINC01775, MVD, GTF3C2, CDH2, ZFAND3-DT, ENSG00000228065, PLOD2, ENSG00000255045, ENSG00000166848, ENSG00000272273, ENSG00000279641, PHYKPL, DDX59-AS1,
MAPK10, ENSG00000230258, LGALS8-AS1, TFB1M, C5orf34, HYPK, RPL34P5, ENSG00000260526, ITGB2, NR2F2, BTG3, NTAN1, CELSR1, H2AC4, HEMGN, ARL2BP, CCDC92, ACTR3B, LINC01585, SLC47A1, ERBB3, ENSG00000258653, ERCC6L2, AL033504.1, MBTPS1,
AC012313.9, CSF1, PIK3R4, PRKD2, HCG18, SUMO3, CASP8, AGO1, GLYR1, AC004771.4, MOB3B, MANEA, HCCS-DT, CT70, THTPA, AL354892.1, ENSG00000280161, GALNT1, GIPC2, IQCK, PGAM2, NME6, DDB2, C1QTNF1, ENSG00000279306,
PURA, LOC105373974, NEK3, ENSG00000272259, CIB2, ENSG00000280426, CHMP2A, NRGN, AC068987.2, MIR324, CLCN2, ANKRA2, PHF21A, HECW1, ENSG00000229970, SPRY1, TPCN1, ENSG00000267582, INHA, AL034548.1, CALN1, AC121757.1, ZNF195, ABT1, AC009086.2,
ALS2, FGF14-AS2, USP34-DT, ZNF653, LOC105372705, EPC1, PEG10, TESK1, COIL, CYBRD1, PTTG1IP, POLR1E, SPSB1, FOXC2, AC239800.2, AC026202.2, RPL18A, ZBED5-AS1, ADD3, PFN2, TES, BUB1B, AC083843.2, ENSG00000273331, SLC35F2,
LSM2, UPF1, SLC26A2, AC106791.2, NPTXR, PPP1R3B, ZBTB20, SLC31A2, ENSG00000259827, AC012615.1, ENSG00000273512, MBD5, TRAPPC12, AC112907.3, SNORD10, UNK, SAMTOR, NAA80, CLDN3, UBAP2, ABCA7, GLTP, RN7SL299P, KHDC1, DNAAF8,
STX16-NPEPL1, AL137078.1, DBR1, SELENOK, MOCS2, KAT7, DMC1, ENSG00000260742, ALDH3B1, MIR6089, PPP3CA, PIK3CB, MIF4GD, SLC25A51, LOC646012, RP2, BRAF, UBTD1, ENSG00000259269, VPS11, NDUFB11, OSCAR, ZNF780B, IL11, CTNNA1,
RNU6-643P, CCNK, SQOR, MTCH1, ACOT2, PRC1, ENSG00000228393, RBM19, LIN7C, BCL2L11, MCM9, VOPP1, C17orf58, ERCC6L2-AS1, OSBPL10, ENSG00000227492, ZNF484, AHI1-DT, PTDSS1, PLD3, ENSG00000244573, RABEPK, B2M, ANK2, UNC119B,
H2BC14, FOXA2, HOXA4, MINCR, FLNC-AS1, H4C1, GPD2, ENSG00000269749, CHD9, MRPL9, OPN3, STOX1, MARVELD1, SLC12A1, GNB5, ENSG00000203441, TSLIG3B, MIR4717, MAP1A, SOCS7, CD320, ENSG00000224556, ATP13A3, OSBPL7, ENSG00000279095,
GBF1, ENSG00000259775, ITGB1BP1, EAF2, KLF11, AL158211.4, GIT2, CFAP210, AC103724.3, GCNT3, PAXIP1-DT, PCDH9, EIF2AK1, ENSG00000253582, ZNF461, AFF1, MIR4418, ATP1A3, GSE1, SLC75A1, ENSG00000258924, SRXN1, BBS4, ZNF280D, OTUD3,
MMD, UPP1, ADCK1, PIAS2, NELFB, NDUFB3, PPP1R8, DYNC2I2, HPRT1, ARPP19, ENSG00000271918, ENSG00000280331, FASTK, CC2D1A, AL136172.1, SEMA4C, ENSG00000259347, PGRMC2, FUNDC2, MEAF6, SIRT5, AL391262.1, LYSMD4, ENSG00000277072, ENSG00000271361,
NUP58, CRYZL1, CARD8, FCGR2A, TRPT1, MRPL49, BRCC3, DCAF8, CCM2, CYC1, RIMKLB, CCDC12, CKS1B, STK10, ENSG00000264300, ERG28, POLD4, RPL8, WDR45, NHS, KLF2, SLC30A1, STX16, ABHD14A, TNFSF14,
SMIM36, FGF9, H3C9P, ANKRD11-AS2, SELENOH, TOR3A, LUCAT1, ZNF771, ZC3H7A, ZRANB2, LINC01549, ENSG00000264187, GFOD3P, PRKG2-AS1, HECW2, SEC14L2, IL16, DOCK4, ENSG00000263293, CREM, RNU6-900P, TMEM254, AP005137.2, SLC25A1, SUGT1P4-STRA6LP-CCDC180,
DIAPH2, NBDY, CDKL1, AUNIP, GHRL, ZNF283, AL139246.4, NSMCE1, KLF2-DT, CPEB1, RNF215, RNU1-5P, BLOC1S2, GABRA5, ECH1, ROS1, PIGG, TAOK3, CYP4A11, SH2D7, VPS72, AC106739.1, PLAA, ENSG00000267110, POLR1A,
EGF, SHISA4, JARID2-AS1, ENSG00000258704, CXCL16, ITGA4, DHFR2, MIR486-2, EPHX1, ARMC9, NUDT16-DT, TMEM245, SCAMP3, HSPH1, TRAK1, MON2, ENSG00000258691, ENSG00000271040, UBE2W, HSDL2, RHOF, ENSG00000256073, HBE1, CCRL2, LPCAT1,
ANKRD23, GPANK1, PCCA, C3orf80, TMEM243, PIK3CA, CIZ1, BRF1, ENSG00000244301, OBSL1, ENSG00000230337, RHEBL1, AP3D1, C19orf48P, PNPT1, CSGALNACT1-AS1, CUX1, LOC124904048, CLPX, HNRNPUL1, TJP3, PABIR1, BCRP2, RASGRF2, CCDC28A,
SAP18, HOXA10, SURF1, MIR4258, ZNHIT2, KCTD20, S100Z, GOT1-DT, AC092143.2, ATP5PB, IGLV3-21, PRH1, CBLN1, SMIM47, BDNF, COG2, ORC3, SMARCAD1, PCBD2, HES2, SNX30-DT, PGBD4, EMC6, AFF3, WDR83,
BTF3L4, MORN5, ENSG00000230955, GNL3L, ACO2, VAPA, ZACN, CBX3, ZDHHC6, ENSG00000239523, SPRED2, DPP3, NR1D2, MUL1, RPLP2, STX5, PHC2, RPS26, ITPR3, DTNB, MINDY4, GFPT1, AC003965.2, NFE2L1-DT, BBLN,
AHCY, AC090360.1, POF1B, ADAP1, LOC101928295, FAM193B, LCORL, DHCR7-DT, ARPC2, ANKRD16, NABP1, ANKRD12, RN7SL1, ENSG00000269961, ENSG00000256566, NME1, FBXO2, RNF216, SGK2, MTX1, ENSG00000264488, COMMD1, ENSG00000278050, AC087623.2, NHLRC1,
SCAMP2, SLIT3, ZNF782, TK2, ABCA1, WNT7B, FOCAD-AS1, ZNF670-ZNF695, NCK2, HOXA1, EI24, TXNIP, HAT1, VEPH1, ENSG00000224647, ENSG00000196605, DDX59, ENSG00000212952, MANEAL, GABARAPL1, RBM34, ENSG00000273269, FANCM, EXOC5, NDUFA5,
GLCCI1, ERI2, ZNF276, DCXR-DT, EXD1, ENSG00000243501, LOC100288637, SSU72-AS1, SRSF2, PARVA, AC087289.2, BCKDHB, ZBTB17, UGT2B7, SLC39A14, LINC01227, CDPF1, SNX7, TMEM217, PNMA8A, RCL1, MED13, RNF187, ENSG00000277112, EVA1A-AS,
FMN2, NOTUM, FAM3A, AC025580.3, RGS20, ACTR10, TCEANC2, LINC02175, TBC1D8-AS1, DLX1, DNASE1, AL023803.2, EHD3, ZSCAN31, ENSG00000256514, CXXC5, ENSG00000236677, SELENOOLP, NXNL2, EGLN2, CYP4V2, NDUFA6-DT, WASHC2C, PNO1, ALX4,
LOC101929269, ZNF710, TRIM69, CAPN12, CBX1, ENSG00000270607, CHCHD4, AURKAIP1, CDK5R1, DDX47, GSTA4, TASOR, NEUROG2, GANC, ENSG00000141979, PPA1, ASPNAT, PARVB, LINC01569, SF3A3, TIGD4, LSM1, FBXO34, ENC1, DEAF1,
THOP1, NEMP1, BLMH, H2BC8, VPS13D, GLIPR2, TMEM33, H2AC20, DGLUCY, SMURF1, SMKR1, FAUP4, RWDD2B, NLK, MRPS15, ENSG00000250692, RPS27L, TADA3, PSMA6, TEX12, ESCO1, SLC30A4, OSR1, UQCRH, FMR1,
GZMM, SMAD7, IL18, KIDINS220, SHC1, SPIDR, NOP53, MIR6802, AKAP1, RHPN1, POLR2J3-UPK3BL2, RNU6-398P, KIAA1958, FLOT2, SNHG8, CAMKMT, XRCC4, ILF2, CSTF3, SNORD2, EIF4H, RBM38, TOP1MT, SPACA9, TWF2-DT,
MST1L, ZMIZ1, ZBED3, ENSG00000233868, STOML1, LYST, COQ4, TMED10, COX4I2, OAZ3, CEMIP2, ZNF518B, MKS1, PAQR9, FCHO1, ACAD10, ZNF45, VPS4A, PNPLA4, FAM185A, DNAJC25-GNG10, H2AC13, ZNF84-DT, PTENP1, RNPC3-DT,
KPTN, EFCAB5, ERRFI1, NUTM1, CAP1, TMEM200B, SNX6, ENSG00000186301, AL353771.1, CAPG, ENSG00000276087, KARS1, C6orf141, LOC124902280, FAM81A, TRIM65, LINC03100, SLC4A4, MX1, MIR6797, ZNF318, EIF3D, CBX5, MIR365A, COPS4,
MTMR3, H6PD, GPER1, COPG2, ERO1B, TCERG1, KIAA0319, RAB27B, NBPF9, LOC124904478, LOC100131496, ACSL4, CDC27, MIR4435-2, ADGRE3, OTUD5, ABHD14B, GLRX2, ENSG00000251161, ING4, SLA, PITPNB, FAM9B, TNFRSF10B, WDFY2,
ARID1A, AC007950.2, LHFPL5, PLAC8, KANSL3, ENSG00000268173, CMC1, AC027290.1, ENSG00000231294, PLS3, ADAM28, TPH2, ENSG00000262633, ENSG00000226465, AC010735.2, SLC25A15, DNMT3A, SESN1, ENSG00000278077, QNG1, RFNG, ZFYVE27, ENSG00000274322, EIF5, LPAR2,
RNU2-17P, AC005972.3, GDF5, POMT2, AC073283.2, ACER3, TFG, R3HCC1L, FAM47E, HLA-C, DUSP11, ACACA, SETMAR, ARL6IP6, HIF1A-AS3, SRRM2, MRPS18A, FAM89A, ADGRG6, POLG, ENSG00000274547, TPD52L2, BIRC2, SND1, ARHGEF7,
ENSG00000247844, MRPL1, PIWIL2, LAPTM4B, SCIMP, ARHGAP12, NUP98, TAF6, EML2-AS1, DPM1, CDR2-DT, NMNAT3, KLHL8, AC006238.1, KLHL18, DDN-AS1, FKBP2, TRNAU1AP, ENSG00000232504, ENSG00000275630, AC018690.1, SLC25A20, DCAF1, CCDC136, OPLAH,
RPL22, PRRX2, MSANTD2-AS1, RBM45, ZNF169, AAGAB, CSTF3-DT, LINC01298, RPL23A, TPRN, LMF1, MED28-DT, TEFM, PSAT1, CRADD, ENSG00000254272, ENSG00000271849, ENSG00000249372, IDH3G, KCTD1, ITPR2, AC026191.1, CTSW, LOC105369147, COL16A1,
RRAGA, TSTD1, EEF1AKMT3, RBMX, PANK2, RAI1, MIR7-3HG, ILF3, BTG1, SVIL-AS1, SSTR5, RRBP1, ARHGAP1, CDKL3, AP002008.1, KMT2A, DNAJA2, ENSG00000167807, AL445471.2, RPL17-C18orf32, IMPA1, NOS1, DHX38, RAB37, HTR7P1,
ENSG00000267475, TRCR1, TXNL4B, RCOR3, KLHDC4, SEC23B, VDAC3, LINC01258, ASTE1, TATDN3, C9orf40, ENSG00000277922, CCDC91, PEX26, PLK3, EIF3M, RSPRY1, EPB41L5, ENSG00000128438, NBPF25P, ENSG00000235237, ENSG00000243479, SLC39A9, LINC01348, PITHD1,
BTG2-DT, C12orf60, ZNF25-DT, LOXL2, XPR1, FAHD2B, HIBCH, C1GALT1, MIER1, LINC02579, PLXNA3, DPF2, JADE1, FRG1CP, UBL5, NLN, FAM219A, ENSG00000242770, CDHR2, ZNF546, GOLGA8B, STK11, PTPN23-DT, ZNF233, LOC101927993,
MEF2C, GATA6-AS1, NUDC, ZFHX4, SNORA73A, C6orf120, TIGD6, MFSD2A, LINC01970, SLC39A1, ENSG00000259702, ARFGAP2, LCDR, ZNF644, PAK2, NBN, TBCCD1, ULK4, TCIRG1, ANKMY2, AL139424.1, TSPAN5, B3GALNT2, APOO, RIPOR2,
AC016773.1, ENSG00000225979, AC017015.2, FBXW7, AC023137.1, TEX264, NR2C2, RARG, KLHDC8B, PABPN1, AC091173.1, HIPK1-AS1, RAD21L1, TRMT6, DENND3-AS1, PSCA, MOSPD2, ECI2-DT, TOB1-AS1, SRSF10, AC128709.1, RNF20, MIEN1, UVSSA, ABHD3,
DIXDC1, FAM20B, ZNF56P, ICMT-DT, ENSG00000249673, TRPV3, RFX1, ENSG00000224497, ENSG00000235189, CUL5, LINC02466, LRP10, GLE1, PANX2, C8orf74, DCUN1D4, LSM8, PEBP1, RND3, FBXO10, ARL5A, ZNF76, CTSF, LOC105370645, ZNF529,
PSTK, HOMER1, SMARCA4, MLXIPL, PNISR, SEPTIN7P13, FAM91A1, KBTBD2, ZNF446, PIAS4, RNF144A, FBXL13, AHNAK, MKKS, SPCS3-AS1, AUP1, ENSG00000245281, GMPR2, GPR55, AC024267.3, FRRS1, MPV17, ENSG00000267360, ELN, ENSG00000248235,
ENSG00000267002, NQO1, POLR1F, MACF1, SDC3, ZNF232-AS1, RN7SL2, CD37, CCDC74B, ARIH1, SUCLG2, GJC2, IFT88, DIAPH3, CENPS-CORT, SNORD4A, CD274, MKLN1, GTPBP1, BRD8, AC008764.7, TM9SF4, COMMD3, PACS2, PRR5-ARHGAP8,
MPV17L2, ELK3, PAQR5, PHTF2, BCL2L1, CACNB1, NEK2, TIRAP, FAM50B, ENSG00000272195, MIR3193, SPECC1L-ADORA2A, CASC9, NUP214, OGFOD1, NCAPG2, ARVCF, STMP1, ARSL, PLK1, ENSG00000268364, MTHFS, PER1, TRIM52, CHCHD3,
LOC124905258, STEEP1, AHRR, AC006547.2, KAZALD1, STX18, MICOS10, HMMR, POLR2D, ALDH1B1, MAP4K4, ENSG00000266844, SHCBP1L, FDXR, BBIP1, NEDD8, PLEKHN1, AC016957.2, PRNP, NFIA-AS1, YPEL3, NAGLU, LINC03034, ZNF317, MYRF,
ENSG00000226964, PHF11, MGST1, ENSG00000279742, TRMT112, LCN12, RHPN1-AS1, MAN1A2, LNX2, LSR, ENSG00000275827, LIAS, LOC124900291, ENSG00000236008, ENSG00000254719, TMCO4, CHFR, PPP6R3, NME3, IDE, CERT1, SREK1, ENSG00000224032, LOC124904882, PALD1,
TENT2, DENND10, ST6GAL2, NDUFB6, METTL13, ENSG00000268643, LINC01366, WDR44, ACOT8, SLC16A3, ENSG00000235079, STAM-DT, NR3C1, PPIP5K2, E2F7, GPR183, CDK5, NSRP1, ENSG00000275634, PPM1G, PGAP4, MPC2, PELP1-DT, AC011257.1, RLIG1,
RPF2, BPNT1, SNAP47, AC084018.2, FBXO41, MIR4522, H4C13, AC027307.1, MALSU1, YRDC, FBXO46, HAUS4, DCUN1D3, PPP3CB-AS1, PGAP1, HEG1, TTYH2, MIR4537, ENSG00000124224, POLQ, IL17RB, ETV6, ENSG00000180071, SMNDC1, LINC01767,
TMEM147-AS1, GAS2L1, WFDC21P, SLC12A7, WARS1, PLEKHG2, KIAA1328, NKAP, ARNT2, RPS13, SIAH2, PTMA, AC015849.2, CCND3, NRG1, VSIG8, POGLUT2, ERMAP, PYGO1, ENSG00000267432, PPT1, CALD1, TIMCC, LRIG1, MYO9A-AS1,
KANSL1-AS1, ENSG00000281348, DDX11, PFDN6, MTMR8, CLDN16, HSPB9, MAST2, PREX1, ENSG00000267583, ABCA3, RNGTT, SH3YL1, MIF4GD-DT, MIR4462, KRIT1, PATL1, NUSAP1, TRAV13-2, AC106028.4, FBXO33, ACTA2, RPS28, AARS2, FLJ42393,
LIMK1, SLC4A8, P2RY8, YKT6, SLC22A17, EFCAB11, TMEM41B, ARMH3, SCG5, HES4, RHEX, INTS4, HSPA2, RUFY1, SELENOS, ZNF638, CRIM1-DT, SNORA10, AL080317.1, SLC2A1, SNHG29, WDR83OS, ATP13A4, ENSG00000277752, SON,
FLG-AS1, MRPL14, ENSG00000254275, ENSG00000257818, CENPU, TRAPPC2L, ENSG00000145979, AVIL, NOC4L, MAML3, JUND, SLC16A5, MISP3, GTF2F2, COG7, SSR2, CDCA3, CAMK2N1, AL139035.1, CELSR3, MIR4276, LOC124904242, AL513211.1, CDS2, KPNA6,
CHPF2, INPP5B, SERPINB1, AC133961.1, ENSG00000185168, RTCB, FYTTD1, ENSG00000197912, ENSG00000268858, ALDH3A1, EMILIN2, BCR, ENSG00000279567, AKR1E2, AC005332.4, N4BP2, RFK, BRD7, EPG5, PSMB10, H2BC13, WDR35-DT, ZNF136, COX18, ZNF654,
RAMAC, RNU6-9, ACBD5, PTMS, ZDHHC13, H3C6, CRIP2, TDP2, SLC39A11, RECQL4, ENSG00000258674, EIF4EBP3, ENSG00000280050, FOXL2, FMC1-LUC7L2, ENSG00000225969, PYGM, ARGLU1, TOMM70, HS6ST1, OPHN1, ZNF674, EPS15L1, MIR25, APOM,
ERO1A, ENSG00000279407, SPC24, TMEM39A, JKAMP, SMPD4, HOXC13, AC010319.3, LDHB, SLC46A1, CTBS, MAFK, SPATA2, LYSMD2, HINT3, CCNT1, TRAF3IP3, PARD6B, MIR4754, MIR4799, SELENOF, FOXP1, MIR93, RPL36, AP003064.1,
ENSG00000231881, EFNB2, ENSG00000278013, PRPF19, LINC02985, ENSG00000214533, HEATR5B, RUFY3, DIAPH1, BTBD3, STK4-DT, AC139149.1, AC023790.2, ZFP28-DT, MEX3C, TLR1, TMEM9B, CTH, NKAIN4, TIMMDC1, LINC02166, PCOLCE, PRDX4, MIF, JMJD8,
CASTOR3P, ATP6AP1-DT, MDP1, ADGRV1, ZNF232, TRAJ34, LINC00466, ENSG00000227110, PRXL2A, BTK, IL5, RBBP6, VILL, NUCB1, KANSL1L, ENSG00000271380, TRA2B, RPL37A-DT, AC098850.2, SGPP1, COMMD8, DDX1, ENSG00000269352, PACRG, NCDN,
BMAL2, OCIAD2, RGP1, ENSG00000215482, CD63-AS1, B4GALT2, SAXO2, COA6, CERS2, ECD, PIM3, PML, SRP9, PPP1R14B, MIR3912, HSPB6, LEPROT, AP1S2, ZNF23, SNORA67, CPED1, ENSG00000259080, YEATS4, AL008635.1, IKBKG,
TRIM5, FANCA, SCAMP5, AFDN, EFNA4-EFNA3, GLYCTK, AC010907.2, SH2D4A, ZNF470, PLPP1, ENSG00000282836, ARHGAP33, ENSG00000245552, HDAC9, RNU6-797P, SKP1, MNX1, ENSG00000280186, RAB35, ENSG00000259467, DYNLL1, GSDME, CHMP1B2P, MRPL15, COX4I1,
GTF2H3, ZNF485, TMEM216, WLS, TMTC4, LOC101927572, MOSMO, ENSG00000228201, TAF10, SLCO4A1, PLK2, PDXDC2P-NPIPB14P, CPD, AKR1C3, RTN4R, HIVEP3, HDDC3, ENSG00000213999, WDFY3, GDPD1, LY6K, TMEM253, CHKB, ADGRA3, AP003068.1,
KCTD2, AC021594.2, ERMARD, TAF1, DDOST, GK5, C5orf24, RASSF9, AMDHD1, TMSB10, COL4A1, REX1BD, WNK1, ENSG00000279259, ST7-OT4, PLPP2, MRPS30, AL158152.2, FTSJ1, PSMD2, ECHDC2, LHB, DUBR, SEPTIN8, AGAP3,
PMS2P3, CAMTA1, LINC00652, PXYLP1, FOXI1, SULT6B1, EFEMP2, GALNT6, CMTM7, LINC01270, GPNMB, DCUN1D5, AL360268.1, CHST3, EEIG1, ZNF649, SAP130, LPIN2, WBP4, LINC03017, LINC02582, TMEM9, CENPN, SLC41A1, SMARCAL1,
CDHR3, TMEM209, SLC35C1, ENSG00000280265, RER1, GABBR2, NOC3L, RECQL, RBM17, ENSG00000267751, FFAR2, SGPL1, SOWAHC, FRS2, DDX39B-AS1, QSOX2, RNU6-925P, TSPAN6, AREG, AC004817.3, THOC1, PET117, PRMT9, LYRM1, ENSG00000272853,
SLTM, AC074286.1, PIN4, LOC101927557, TRERF1, ZNF273, SFXN5, MIR3164, AL662884.1, ALPL, SH3KBP1, GTF2I, TMEM184C, ZNF664, ENSG00000231856, ARHGAP11A, INO80B-WBP1, LINC00410, UIMC1, DTX1, AC008875.1, WDR82, ALDH3A2, PRR18, USO1,
CIDEC, ERLIN2, SRCAP-AS1, CREBRF, BLVRA, MAD2L2, PNN, AC103591.3, ATP5F1C, ENSG00000234350, GRK1, CDC37L1, MTHFSD, EDC3, DCAF7, FKBP1B, GFOD1, RASAL2-AS1, IL36G, WDR47, GPHRA, AP001178.1, CEP70, H4C16, ZFP90,
ENSG00000227634, HAUS5, TMEM65, C1orf216, ISOC2, VLDLR, SPEN, EIF4EBP1, ENSG00000277524, TMEM44, TMC7, FHL3, DBT, MICOS13, MIR3929, ENSG00000267676, ENSG00000255144, CTSZ, ENSG00000259424, SRP72, DOP1B, ETAA1, UQCR10, ANKRD28, KDM5B,
RFC1, UBL7-DT, TEX15, POLN, NAP1L4, MAP4K1, ENSG00000274086, ISYNA1, ENSG00000280046, COG8, NDUFV2-AS1, SCARNA2, LNC-LBCS, LRRC41, YIF1B, ZRANB3, ZMAT1, ARRDC1, LOC124901990, STIL, RGS14, GSTO1, CPEB1-AS1, POLR1G, RN7SL600P,
ENSG00000254367, ENSG00000276386, MDN1, MIR17HG, RNF139, ZNF768, ENSG00000232065, ENSG00000255663, VKORC1L1, TOR1AIP2, EIF2AK3-DT, TFDP2, LINC01132, BPHL, WFS1, AC020978.4, AC002128.1, CDR2, MTRF1L, ABCA17P, KLRD1, TRUB1, RPL34P18, AC211476.2, NEDD8-MDP1,
CHAC1, ENSG00000064489, CHMP4A, VAV1, PGGT1B, ENSG00000262097, AC104532.2, DNASE2, RNF213, PDGFC, MAHAC, LMBR1L, HBG2, SMIM20, ANGPTL6, MICB, ACO1, SNORD65, EMB, SNORD36A, ENSG00000257921, OIP5, PPM1K-DT, EN2, TMPRSS9,
RASSF6, MISO1, MED8, STIP1, UGGT1, RPL38, TIMM44, SAMHD1, ATP6V1G1, LINC00612, SPATA32, ENSG00000260081, MTHFR, PSMG4, ENSG00000279981, ENSG00000253981, ENSG00000249240, SUGP2, ENSG00000223473, NUMA1, CARM1, SEMA6A, TMEM131, TTC13, VWA7

Factor: BCL3 (BCL3 transcription coactivator)
